# PMC3461903 F2

Organism: Homo sapiens
Source: Enrichr library PFOCR Pathways 2023
Set type: genes read from a pathway figure of a published paper
Resource: https://pfocr.wikipathways.org/

Genes (14):
- CAT (catalase)
- GRB2 (growth factor receptor bound protein 2)
- HRAS (HRas proto-oncogene, GTPase)
- JAK1 (Janus kinase 1)
- JAK2 (Janus kinase 2)
- PDGFA (platelet derived growth factor subunit A)
- PDGFB (platelet derived growth factor subunit B)
- PDGFRA (platelet derived growth factor receptor alpha)
- PDGFRB (platelet derived growth factor receptor beta)
- RELA (RELA proto-oncogene, NF-kB subunit)
- STAT1 (signal transducer and activator of transcription 1)
- STAT3 (signal transducer and activator of transcription 3)
- STAT6 (signal transducer and activator of transcription 6)
- TYK2 (tyrosine kinase 2)

Study: PMC3461903
